GO term: diacylglycerol cholinephosphotransferase activity
Species: Danio rerio
Database: Gene Ontology annotations
Description: Catalysis of the reaction: CDP-choline + 1,2-diacylglycerol = CMP + a phosphatidylcholine.
Identifier: GO:0004142
Parent terms: is a CDP-alcohol phosphatidyltransferase activity
Aspect: molecular function
Evidence codes: IBA biological aspect of ancestor; IEA electronic annotation; ISS sequence or structural similarity

Genes annotated directly (3):
- cept1a (choline/ethanolamine phosphotransferase 1a): enables, IEA; IBA
- cept1b (choline/ethanolamine phosphotransferase 1b): enables, IEA
- chpt1 (choline phosphotransferase 1): enables, IEA; ISS; IBA
